Organism: Homo sapiens
Source: miEAA, miRTarBase mature

microRNAs (79):
- hsa-miR-6783-3p
- hsa-miR-6727-3p
- hsa-miR-4485-5p
- hsa-miR-6769b-5p
- hsa-miR-2355-3p
- hsa-miR-4465
- hsa-miR-5787
- hsa-miR-16-5p
- hsa-miR-5693
- hsa-miR-6835-5p
- hsa-miR-1343-3p
- hsa-miR-23b-5p
- hsa-miR-6878-5p
- hsa-miR-6867-5p
- hsa-miR-8062
- hsa-miR-6081
- hsa-miR-939-3p
- hsa-miR-99a-3p
- hsa-miR-381-5p
- hsa-miR-6822-5p
- hsa-miR-6788-5p
- hsa-miR-3657
- hsa-miR-7110-5p
- hsa-miR-6513-3p
- hsa-miR-6828-5p
- hsa-miR-6747-3p
- hsa-miR-6852-5p
- hsa-miR-6132
- hsa-miR-4430
- hsa-miR-7704
- hsa-miR-1205
- hsa-miR-6838-5p
- hsa-miR-4456
- hsa-miR-6750-5p
- hsa-miR-1233-5p
- hsa-miR-6731-5p
- hsa-miR-1909-3p
- hsa-miR-339-5p
- hsa-miR-4519
- hsa-miR-4646-3p
- hsa-miR-6752-5p
- hsa-miR-296-5p
- hsa-miR-6751-5p
- hsa-miR-6803-5p
- hsa-miR-6842-3p
- hsa-miR-6778-5p
- hsa-miR-497-5p
- hsa-miR-23a-5p
- hsa-miR-6742-3p
- hsa-miR-4279
- hsa-miR-149-5p
- hsa-miR-4722-3p
- hsa-miR-15b-5p
- hsa-miR-654-5p
- hsa-miR-6836-5p
- hsa-miR-195-5p
- hsa-miR-30c-2-3p
- hsa-miR-6757-5p
- hsa-miR-138-5p
- hsa-miR-6769a-5p
- hsa-miR-1976
- hsa-miR-4669
- hsa-miR-7-5p
- hsa-miR-26b-5p
- hsa-miR-6842-5p
- hsa-miR-424-5p
- hsa-miR-6722-3p
- hsa-miR-3652
- hsa-miR-6134
- hsa-miR-8085
- hsa-miR-676-3p
- hsa-miR-30c-1-3p
- hsa-miR-15a-5p
- hsa-miR-4258
- hsa-miR-92a-2-5p
- hsa-miR-1297
- hsa-miR-4505
- hsa-miR-26a-5p
- hsa-miR-541-3p

microRNA set: POLR2E
